# acetohexamide

Organism: Homo sapiens
Source: DSigDB
Evidence: approved drug, PubChem bioassay activity

Targets (2):
- ABCC8 (ATP binding cassette subfamily C member 8)
- KCNJ11 (potassium inwardly rectifying channel subfamily J member 11)
